positive regulation of vasculogenesis
Homo sapiens, miEAA, miRPathDB GO Biological process mature

microRNAs (1):
- hsa-miR-4799-5p
